# vitamin transport

Organism: Gallus gallus
Source: Gene Ontology annotations
Aspect: biological process
Evidence codes: IBA biological aspect of ancestor; IEA electronic annotation

The directed movement of vitamins into, out of or within a cell, or between cells, by means of some agent such as a transporter or pore. A vitamin is one of a number of unrelated organic substances that occur in many foods in small amounts and that are necessary in trace amounts for the normal metabolic functioning of the body.

Genes annotated directly (1):
- TTPA (alpha tocopherol transfer protein): involved in, IBA; IEA

Genes annotated directly: involved in, IEA (6):
APOA1, GC, SLC19A1, SLC19A2, SLC19A3, THT2L

Further genes annotated to more specific terms (37):
SLC2A1, SLC2A9L, ABCC1, SLC2A9, SLC5A6, ABCD4, FOLR1, SCARB1, SLC2A8, SLC35F3, SLCO5A1, A0A8V0ZCX9, CBLIF, ABCC5, SLC2A11L1, SLC52A3, SLC27A1, SLC2A11L4, AVR2, SLC25A19, CUBN, AMN, SLC2A5, SLC2A11, LOC769554,
SLC2A14, A0A8V0X5D3, TCN2, SLC46A1, SLC2A2, SLC2A11L5, SLC23A1, LRP2, RBP, FOLR3, LMBRD1, LOC101751878

Identifier: GO:0051180
Parent terms: is a transport
Child terms with annotated genes: biotin transport (3); folic acid transport (6); thiamine transport (6); cobalamin transport (7); vitamin B6 transport (1); riboflavin transport (2); vitamin transmembrane transport (14); dehydroascorbic acid transport (16)
